# regulation of synapse maturation

Organism: Homo sapiens
Source: Gene Ontology annotations
Aspect: biological process
Evidence codes: IDA direct assay; IEA electronic annotation; IMP mutant phenotype

Any process that modulates the extent of synapse maturation, the process that organizes a synapse so that it attains its fully functional state.

Genes annotated directly (3):
- AGO2 (argonaute RISC catalytic component 2): involved in, IDA (occurs in glutamatergic synapse; occurs in hippocampal formation) PMID:29735530; IMP (occurs in glutamatergic synapse; occurs in hippocampal formation) PMID:29735530
- SNX27 (sorting nexin 27): involved in, IDA (occurs in glutamatergic synapse; occurs in hippocampal formation) PMID:33330482; IMP (occurs in glutamatergic synapse; occurs in hippocampal formation) PMID:33330482
- YWHAZ (tyrosine 3-monooxygenase/tryptophan 5-monooxygenase activation protein zeta): involved in, IDA (occurs in glutamatergic synapse; occurs in hippocampal formation) PMID:16959763; IMP (occurs in glutamatergic synapse; occurs in hippocampal formation) PMID:16959763

Genes annotated directly: involved in, IEA (15):
ADGRB3, C1QL2, CNTNAP1, DAB1, DISC1, DLGAP4, FGF22, FGF7, IGSF9, NEFL, NRN1, RELN, ROCK1, SEMA7A, VPS35

Further genes annotated to more specific terms (8):
- ANAPC2 (anaphase promoting complex subunit 2)
- ARHGEF15 (Rho guanine nucleotide exchange factor 15)
- CAMK2B (calcium/calmodulin dependent protein kinase II beta)
- CDC20 (cell division cycle 20)
- DAB2IP (DAB2 interacting protein)
- NEURL1 (neuralized E3 ubiquitin protein ligase 1)
- NEUROD2 (neuronal differentiation 2)
- NRXN1 (neurexin 1)

Identifier: GO:0090128
Parent terms: is a regulation of developmental process; is a regulation of synapse organization
Regulates: regulates synapse maturation
Child terms with annotated genes: positive regulation of synapse maturation (8); negative regulation of synapse maturation (2)
